# diacylglycerol cholinephosphotransferase activity

Organism: Aspergillus nidulans FGSC A4
Source: Gene Ontology annotations
Aspect: molecular function
Evidence codes: IEA electronic annotation

Catalysis of the reaction: CDP-choline + 1,2-diacylglycerol = CMP + a phosphatidylcholine.

Genes annotated directly (1):
- ANIA_04778 (aminoalcoholphosphotransferase): enables, IEA

Identifier: GO:0004142
Parent terms: is a CDP-alcohol phosphatidyltransferase activity
